# t54-hypothalamus_female_1w

Organism: Rattus norvegicus (genes given as human orthologs)
Source: Harmonizome dataset MoTrPAC Rat Endurance Exercise Training
Set type: tissue sample
Association: gene-tissue sample association by differential expression of gene across tissue samples
Measurement: gene expression by RNA-seq

rat tissue sample identified by [tissue]_[sex]_[age in weeks] (Molecular Transducers of Physical Activity Consortium)

High expression (199):
ZFP82 MEIS2 BMP7 MNDA DPP4 CES1 WNT6 FAM110D OGN IFITM2 ABI3BP TRPM5 CD300E PTGIR ACTG2 PEAR1 REC8 ACTA2 FILIP1L ZBTB42 OR51E1 CHST15 FHOD1 COLEC12 TMEM179B
LTBP1 PTGDS NGF C1QTNF7 ADORA2A MYH11 SLC6A12 RUNX3 MRGPRF BMP6 INF2 MYL9 PXN TAGLN GJA4 TMEM102 ANKRD33B ASPN FRK CPED1 RANBP3L CCN4 MPZL2 TAS1R3 KANK2
IRAG1 MGST2 NIBAN1 GUCY1A1 SPINK8 ACKR5 OTUD3 ICAM2 FLNA RBPMS MAPK13 GJA5 HSPG2 TRIM25 MSH5 ANTXR2 THBD CDH1 CH25H DHRS7C CASP7 PHLDB2 GUCY2C ANGPT2 KCNH3
TBX15 CYP1B1 BGN ITGA8 DEAF1 CYSLTR1 DES RASGRP4 CRIP1 GXYLT2 VNN1 OMD TNK1 SFRP1 THBS2 LRRC32 PDLIM1 SLC6A2 CLEC10A CIROP FOXC2 MUSTN1 SMTN EMP3 COL1A2
CARD6 NEXN SERTAD3 CYTL1 HCAR1 LUM ECM1 ISLR MCOLN3 MAP3K7CL ATP8B1 CLEC14A DAPK2 NNMT SNED1 CNN1 FAM180A MYOCD MYLK CILP AHNAK MYL12A IGFBP3 SAMD11 KCNJ13
PTGFR TLR5 LRCH4 TXNIP CASP12 IL17RE PAWR HTR2B SLC33A2 KCNK6 EMP1 TPM2 NCF2 AP1G2 CNKSR3 TINAGL1 PAPPA2 COL6A2 SLC5A5 COL5A1 LEPR RIPK3 THSD4 LOX PDGFRL
HS3ST3B1 GFRA3 TLN1 CCDC69 SIGLEC1 SZRD1 MICB MSRB3 EIF4EBP1 CCDC97 CCNJL TES CPZ ANXA4 P2RX1 CALD1 SERPINF2 APBA3 AFAP1L2 CTDSP1 ADGRA2 LRIG3 GNG7 TUBA1C PPIC
MGMT UNG BNC2 TREX1 GNG11 REEP4 AGPAT2 IFI44L SH3GL1 ITGB1 ENTPD1 F8 AEBP1 LLGL2 ARHGAP28 KDELR3 SOX7 ANXA2 BUB1B DMP1 MAB21L1 CD247 RIPOR3 CORIN

Low expression (27):
TMEM81, PKD1L2, CGAS, SCTR, PSMG2, EIF3E, MGAM, SAAL1, DPEP2, PKDREJ, TMEM45B, CLEC4A, KMO, CDK6, BMF, SIX4, ATP6V1E2, F2RL2, CLDN20, GORASP2, PATJ, FOXP3, TAFA3, CHST9, ISG20L2,
SLC12A8, SLAMF7
